Organism: Drosophila melanogaster
Source: FlyEnrichr library GO Biological Process GeneRIF
Set type: genes linked to the term through PubMed papers that mention both

Genes (20):
nSyb, cpx, Vha100-1, Git, Rala, cmpy, trpl, foxo, RhoGAP100F, Ppt1, Syx1A, cac, tws, trp, gbb, Dap160, Syb, Syt1, Thor, Liprin-alpha

Gene list: synaptic vesicle exocytosis (GO:0016079)
